Gene set: lovastatin
Species: Homo sapiens
Database: Harmonizome dataset GeneRIF Biological Term Annotations
Description: A fatty acid ester that is mevastatin carrying an additional methyl group on the carbobicyclic skeleton. It is used in as a antilipemic drug and has been found in fungal species such as Aspergillus terreus and Pleurotus ostreatus (oyster mushroom). (Chemical Entities of Biological Interest Ontology, CHEBI_40303)
Set type: biological term
Association: gene-biological term associations from literature-supported statements describing functions of genes
Measurement: association by literature curation

Genes (13):
SELE RHEB BRCA1 MTOR EAF2 CXADR RHOA CYP2D6 HMGCR ITGB2 SPARC PON3 ABCB1
